Organism: Homo sapiens
Source: DGIdb

Targets (9):
- CHRNA4 (cholinergic receptor nicotinic alpha 4 subunit): PharmGKB
- CHRNA5 (cholinergic receptor nicotinic alpha 5 subunit): PharmGKB
- CHRNA6 (cholinergic receptor nicotinic alpha 6 subunit): PharmGKB
- CHRNB1 (cholinergic receptor nicotinic beta 1 subunit): PharmGKB
- CHRNE (cholinergic receptor nicotinic epsilon subunit): PharmGKB
- CHRNA3 (cholinergic receptor nicotinic alpha 3 subunit): PharmGKB
- CHRNA7 (cholinergic receptor nicotinic alpha 7 subunit): PharmGKB
- CHRNA1 (cholinergic receptor nicotinic alpha 1 subunit): PharmGKB
- FCGRT (Fc gamma receptor and transporter): antibody, inhibitor; ChEMBL, GuideToPharmacology

Compound: EFGARTIGIMOD ALFA
